Organism: Canis lupus familiaris
Source: Gene Ontology annotations
Aspect: biological process
Evidence codes: IEA electronic annotation

Genes annotated directly (3):
- SSB (small RNA binding exonuclease protection factor La): involved in, IEA
- XPOT (exportin for tRNA): involved in, IEA
- NOL6 (nucleolar protein 6): involved in, IEA

GO term: tRNA export from nucleus
The directed movement of tRNA from the nucleus to the cytoplasm.
Identifier: GO:0006409
Synonyms: tRNA export from cell nucleus; tRNA export out of nucleus; tRNA transport from nucleus to cytoplasm; tRNA-nucleus export
Parent terms: is a RNA export from nucleus; is a tRNA transport
Child terms with annotated genes: tRNA re-export from nucleus (1)
